JAM3 (Homo sapiens): relations recorded in curated interaction databases

JAM3 interacts with APEX1 (BioGRID) [PMID 28986522]; ARF6 (BioGRID) [PMID 34079125, 35844135]; ARL14 (BioGRID) [PMID 35844135]; ARL4C (BioGRID) [PMID 35844135]; ARL5A (BioGRID) [PMID 35844135]; CANX (BioGRID) [PMID 35271311]; CFTR (IntAct) [PMID 36012204]; CLEC4A (BioGRID) [PMID 33961781]; ENG (IntAct/BioGRID) [PMID 31540324]; F2RL2 (HPRD) [PMID 12953056]; HRAS (IntAct/BioGRID) [PMID 30194290]; ITGAM (BioGRID/HPRD) [PMID 12208882]; ITGAX (HPRD) [PMID 12208882]; JAM2 (IntAct/BioGRID/HPRD) [PMID 11823489, 21982860]; KCNJ2 (IntAct) [PMID 32541000]; KCNK3 (IntAct) [PMID 36012204]; KRAS (IntAct/BioGRID) [PMID 30194290, 34079125]; MAPT (IntAct) [PMID 35063084]; MARCKS (BioGRID) [PMID 34079125]; MEOX2 (BioGRID) [PMID 32296183]; NRAS (IntAct/BioGRID) [PMID 30194290, 30639242]; PARD3 (IntAct/BioGRID) [PMID 12953056, 17057644]; PICK1 (BioGRID/HPRD) [PMID 15811349, 33961781]; PKHD1 (BioGRID) [PMID 12953056]; RAB2A (BioGRID) [PMID 34079125].
JAM3 interacts with RAB5C (BioGRID) [PMID 34079125]; RAB7A (BioGRID) [PMID 34432599]; RHOB (BioGRID) [PMID 34079125]; RHOU (BioGRID) [PMID 26598620]; RIN3 (BioGRID) [PMID 32552912]; RNF4 (BioGRID) [PMID 29180619]; TJP1 (BioGRID/HPRD) [PMID 12953056]; USP11 (BioGRID) [PMID 36490346].